peroxisome organization
Macaca mulatta, Gene Ontology annotations

A process that is carried out at the cellular level which results in the assembly, arrangement of constituent parts, or disassembly of a peroxisome. A peroxisome is a small, membrane-bounded organelle that uses dioxygen (O2) to oxidize organic molecules.

Identifier: GO:0007031
Synonyms: peroxisome organisation
Parent terms: is a organelle organization
Child terms with annotated genes: peroxisome membrane biogenesis (1); peroxisome fission (9); ER-dependent peroxisome organization (2); protein localization to peroxisome (16)
Aspect: biological process
Evidence codes: IBA biological aspect of ancestor; IEA electronic annotation

Genes annotated directly (3):
- ABCD2 (ATP binding cassette subfamily D member 2): involved in, IBA
- ABCD3 (ATP binding cassette subfamily D member 3): involved in, IEA; IBA
- ABCD4 (ATP binding cassette subfamily D member 4): involved in, IBA

Genes annotated directly: involved in, IEA (7):
PEX10, PEX1, PEX6, PEX11B, PEX11A, PEX7, PEX3

Genes annotated directly: involved in, IBA; IEA (4):
- ABCD1 (ATP binding cassette subfamily D member 1)
- PEX2 (peroxisomal biogenesis factor 2)
- PEX16 (peroxisomal biogenesis factor 16)
- PEX12 (peroxisomal biogenesis factor 12)

Further genes annotated to more specific terms (15):
- ACOT8 (acyl-CoA thioesterase 8)
- DNM1L (dynamin 1 like)
- FIS1 (fission, mitochondrial 1)
- LONP2 (lon peptidase 2, peroxisomal)
- MFF (mitochondrial fission factor)
- OPA1 (OPA1 mitochondrial dynamin like GTPase)
- PEX11G (peroxisomal biogenesis factor 11 gamma)
- PEX13 (peroxisomal biogenesis factor 13)
- PEX14 (peroxisomal biogenesis factor 14)
- PEX26 (peroxisomal biogenesis factor 26)
- PEX5 (peroxisomal biogenesis factor 5)
- PEX5L (peroxisomal biogenesis factor 5 like)
- RAB8B (RAB8B, member RAS oncogene family)
- SEC16B (SEC16 homolog B, endoplasmic reticulum export factor)
- USP9X (ubiquitin specific peptidase 9 X-linked)
